# formaldehyde metabolic process

Organism: Escherichia coli K-12
Source: Gene Ontology annotations
Aspect: biological process
Evidence codes: IEA electronic annotation; IMP mutant phenotype

The chemical reactions and pathways involving formaldehyde (methanal, H2C=O), a colorless liquid or gas with a pungent odor, commonly used as a fixative or an antibacterial agent.

Genes annotated directly (2):
- frmB (S-formylglutathione hydrolase FrmB): acts upstream of or within, IMP PMID:16567800 | involved in, IEA
- yeiG (S-formylglutathione hydrolase/S-lactoylglutathione hydrolase): involved in, IEA

Further genes annotated to more specific terms (1):
frmA

Identifier: GO:0046292
Synonyms: formaldehyde metabolism; methanal metabolic process; methanal metabolism
Parent terms: is a aldehyde metabolic process; is a small molecule metabolic process
Child terms with annotated genes: formaldehyde catabolic process (3)
